Gene group: Ligand-gated ion channels (LGIC)
Species: Drosophila melanogaster
Database: FlyBase gene groups
Identifier: FBgg0000581
Parent terms: subgroup of Ion channels by gating mechanism (GIC)
Child terms with annotated genes: Ligand-gated chloride channel subunits (LGCC) (12); Unclassified ligand-gated ion channel subunits (LGIC-U) (1); Nicotinic acetylcholine receptor subunits (NACHR) (10); Chemoreceptors (CHEMOR) (134); Ionotropic glutamate receptor superfamily (IGLURS) (74); Cyclic nucleotide-activated cation channels (ICNG) (5)

Ligand-gated chloride channel subunits (LGCC) (12):
alka, CG6927, CG8916, GluClalpha, Grd, HisCl1, Lcch3, ort, pHCl-1, pHCl-2, Rdl, SecCl

Unclassified ligand-gated ion channel subunits (LGIC-U) (1):
- NtR (NtR)

Nicotinic acetylcholine receptor subunits (NACHR) (10):
- nAChRalpha1 (nicotinic Acetylcholine Receptor alpha1)
- nAChRalpha2 (nicotinic Acetylcholine Receptor alpha2)
- nAChRalpha3 (nicotinic Acetylcholine Receptor alpha3)
- nAChRalpha4 (nicotinic Acetylcholine Receptor alpha4)
- nAChRalpha5 (nicotinic Acetylcholine Receptor alpha5)
- nAChRalpha6 (nicotinic Acetylcholine Receptor alpha6)
- nAChRalpha7 (nicotinic Acetylcholine Receptor alpha7)
- nAChRbeta1 (nicotinic Acetylcholine Receptor beta1)
- nAChRbeta2 (nicotinic Acetylcholine Receptor beta2)
- nAChRbeta3 (nicotinic Acetylcholine Receptor beta3)

Chemoreceptors (CHEMOR) (134):
- Gr10a (Gustatory receptor 10a)
- Gr10b (Gustatory receptor 10b)
- Gr21a (Gustatory receptor 21a)
- Gr22a (Gustatory receptor 22a)
- Gr22b (Gustatory receptor 22b)
- Gr22c (Gustatory receptor 22c)
- Gr22d (Gustatory receptor 22d)
- Gr22e (Gustatory receptor 22e)
- Gr22f (Gustatory receptor 22f)
- Gr23a (Gustatory receptor 23a)
- Gr28a (Gustatory receptor 28a)
- Gr28b (Gustatory receptor 28b)
- Gr2a (Gustatory receptor 2a)
- Gr32a (Gustatory receptor 32a)
- Gr33a (Gustatory receptor 33a)
- Gr36a (Gustatory receptor 36a)
- Gr36b (Gustatory receptor 36b)
- Gr36c (Gustatory receptor 36c)
- Gr39a (Gustatory receptor 39a)
- Gr39b (Gustatory receptor 39b)
- Gr43a (Gustatory receptor 43a)
- Gr47a (Gustatory receptor 47a)
- Gr47b (Gustatory receptor 47b)
- Gr57a (Gustatory receptor 57a)
- Gr58a (Gustatory receptor 58a)
- Gr58b (Gustatory receptor 58b)
- Gr58c (Gustatory receptor 58c)
- Gr59a (Gustatory receptor 59a)
- Gr59b (Gustatory receptor 59b)
- Gr59c (Gustatory receptor 59c)
- Gr59d (Gustatory receptor 59d)
- Gr59e (Gustatory receptor 59e)
- Gr59f (Gustatory receptor 59f)
- Gr5a (Gustatory receptor 5a)
- Gr61a (Gustatory receptor 61a)
- Gr63a (Gustatory receptor 63a)
- Gr64a (Gustatory receptor 64a)
- Gr64b (Gustatory receptor 64b)
- Gr64c (Gustatory receptor 64c)
- Gr64d (Gustatory receptor 64d)
- Gr64e (Gustatory receptor 64e)
- Gr64f (Gustatory receptor 64f)
- Gr66a (Gustatory receptor 66a)
- Gr68a (Gustatory receptor 68a)
- Gr77a (Gustatory receptor 77a)
- Gr85a (Gustatory receptor 85a)
- Gr89a (Gustatory receptor 89a)
- Gr8a (Gustatory receptor 8a)
- Gr92a (Gustatory receptor 92a)
- Gr93a (Gustatory receptor 93a)
- Gr93b (Gustatory receptor 93b)
- Gr93c (Gustatory receptor 93c)
- Gr93d (Gustatory receptor 93d)
- Gr94a (Gustatory receptor 94a)
- Gr97a (Gustatory receptor 97a)
- Gr98a (Gustatory receptor 98a)
- Gr98b (Gustatory receptor 98b)
- Gr98c (Gustatory receptor 98c)
- Gr98d (Gustatory receptor 98d)
- Gr9a (Gustatory receptor 9a)
- Grl36a (Gustatory receptor-like 36a)
- Grl36b (Gustatory receptor-like 36b)
- Grl40a (Gustatory receptor-like 40a)
- Grl43a (Gustatory receptor-like 43a)
- Grl58a (Gustatory receptor-like 58a)
- Grl62a (Gustatory receptor-like 62a)
- Grl62b (Gustatory receptor-like 62b)
- Grl62c (Gustatory receptor-like 62c)
- Grl65a (Gustatory receptor-like 65a)
- GrlHz (Gustatory receptor-like Holozoa)
- Or10a (Odorant receptor 10a)
- Or13a (Odorant receptor 13a)
- Or19a (Odorant receptor 19a)
- Or19b (Odorant receptor 19b)
- Or1a (Odorant receptor 1a)
- Or22a (Odorant receptor 22a)
- Or22b (Odorant receptor 22b)
- Or22c (Odorant receptor 22c)
- Or23a (Odorant receptor 23a)
- Or24a (Odorant receptor 24a)
- Or2a (Odorant receptor 2a)
- Or30a (Odorant receptor 30a)
- Or33a (Odorant receptor 33a)
- Or33b (Odorant receptor 33b)
- Or33c (Odorant receptor 33c)
- Or35a (Odorant receptor 35a)
- Or42a (Odorant receptor 42a)
- Or42b (Odorant receptor 42b)
- Or43a (Odorant receptor 43a)
- Or43b (Odorant receptor 43b)
- Or45a (Odorant receptor 45a)
- Or45b (Odorant receptor 45b)
- Or46a (Odorant receptor 46a)
- Or47a (Odorant receptor 47a)
- Or47b (Odorant receptor 47b)
- Or49a (Odorant receptor 49a)
- Or49b (Odorant receptor 49b)
- Or56a (Odorant receptor 56a)
- Or59a (Odorant receptor 59a)
- Or59b (Odorant receptor 59b)
- Or59c (Odorant receptor 59c)
- Or63a (Odorant receptor 63a)
- Or65a (Odorant receptor 65a)
- Or65b (Odorant receptor 65b)
- Or65c (Odorant receptor 65c)
- Or67a (Odorant receptor 67a)
- Or67b (Odorant receptor 67b)
- Or67c (Odorant receptor 67c)
- Or67d (Odorant receptor 67d)
- Or69a (Odorant receptor 69a)
- Or71a (Odorant receptor 71a)
- Or74a (Odorant receptor 74a)
- Or7a (Odorant receptor 7a)
- Or82a (Odorant receptor 82a)
- Or83a (Odorant receptor 83a)
- Or83c (Odorant receptor 83c)
- Or85a (Odorant receptor 85a)
- Or85b (Odorant receptor 85b)
- Or85c (Odorant receptor 85c)
- Or85d (Odorant receptor 85d)
- Or85e (Odorant receptor 85e)
- Or85f (Odorant receptor 85f)
- Or88a (Odorant receptor 88a)
- Or92a (Odorant receptor 92a)
- Or94a (Odorant receptor 94a)
- Or94b (Odorant receptor 94b)
- Or98a (Odorant receptor 98a)
- Or98b (Odorant receptor 98b)
- Or9a (Odorant receptor 9a)
- Orco (Odorant receptor co-receptor)
- OtopLa (Otopetrin-like a)
- OtopLb (Otopetrin-like b)
- OtopLc (Otopetrin-like c)
- phtf (phtf)

Ionotropic glutamate receptor superfamily (IGLURS) (74):
Ir94e, Ir7e, CG11155, Ir60a, Ir52b, Ir94g, Ir60d, Ir93a, Ir48b, Ir94b, Ir7c, Ir94a, Ir75c, Ir56c, Ir76a, KaiR1D, Nmdar1, Ir21a, Ir56d, Ir56a, Ir67c, Ir7d, clumsy, Ir25a, Ir54a,
Ir56b, Ir64a, Ir76b, Ir75a, Ir94f, Ekar, Ir40a, GluRIIC, Ir7g, Ir20a, Ir75b, Ir52a, Ir92a, Ir8a, Ir60b, GluRIB, GluRIIB, Grik, Ir11a, Ir67b, GluRIIE, Ir31a, Ir52d, Ir94c, Ir84a,
Ir48c, GluRIA, Ir60e, GluRIIA, GluRIID, Ir47a, Ir94d, Ir7f, Ir94h, Nmdar2, Ir85a, Ir87a, Ir62a, Ir10a, Ir51b, Ir100a, Ir7a, Ir68b, Ir52c, Ir41a, Ir68a, Ir75d, Ir67a, Ir7b

Cyclic nucleotide-activated cation channels (ICNG) (5):
- CG42260 (uncharacterized protein)
- CngA (Cyclic nucleotide-gated ion channel subunit A)
- CngB (Cyclic nucleotide-gated ion channel subunit B)
- Cngl (Cyclic nucleotide-gated ion channel-like)
- Ih (I[[h]] channel)
